Glutamate formiminotransferase deficiency
Homo sapiens, Enrichr library Rare Diseases AutoRIF ARCHS4 Predictions

Set type: genes associated with a disease
Resource: https://amp.pharm.mssm.edu/geneshot/

Genes (200):
ABCG8, ACSM5, ADH1A, ADH4, ADH6, AFM, AGXT, AHCY, AK2, AKR1C4, ALB, ALDH4A1, AMBP, ANGPTL3, APOA5, APOC1, APOC2, APOC4-APOC2, APOF, APOH, ASGR2, ASS1, ATAD2, C2, C3,
C3P1, C4A, C4BPA, C5, C6, C8A, C8B, C9, CAD, CBS, CCT3, CCT5, CDC25A, CDC45, CDC6, CDCA5, CFHR3, CFHR4, CFHR5, CLUH, CNOT1, CPB2, CSE1L, CYP2C8, CYP2C9,
CYP2E1, CYP4A11, CYP4A22, CYP8B1, DARS2, DDX11, DDX21, DHX9, DPYS, E2F1, EIF3B, EIF4G1, ESPL1, EXO1, F11, F12, F13B, F2, F7, F9, FANCI, FEN1, FGA, FGB, FGL1,
FOXM1, GART, GCN1, GLP2R, GNMT, GYS2, HAO1, HDGF, HEATR1, HGD, HGFAC, HNRNPU, HP, HPD, HPN, HPR, HPX, HRG, HSD17B6, HSPA9, HSPD1, HYAL1, INCENP, INHBC, IPO7,
ITIH1, ITIH3, ITIH4, KHSRP, KIF2C, KIFC1, KNG1, KPNB1, LARP1, LMNB1, LPA, LRPPRC, LRRC59, MAT1A, MBL2, MCM10, MCM2, MCM3, MCM4, MCM7, MDC1, MKI67, MLXIPL, MST1, MST1P2,
MTND4P20, MYBL2, NCAPD2, NCAPD3, NCAPG2, NOC2L, NOLC1, NSUN2, NUP153, NUP188, NUP205, NUP210, ORM1, ORM2, PA2G4, PAH, PAICS, PARP1, PGLYRP2, PKLR, PLG, POLA1, POLE, PRC1, PRKDC,
PROC, PRODH2, PRPF8, PTBP1, RCC1, RFWD3, RP4-608O15.3, RP5-966M1.6, RRM1, SAA4, SERBP1, SERPINA4, SERPINC1, SERPIND1, SERPINF2, SF3B3, SHMT1, SHMT2, SLC22A1, SLC22A7, SLC25A10, SLC25A47, SLC27A2, SLC2A2, SLC38A3,
SLC39A14, SLCO1B1, SMC1A, SORD, SPAG5, SSRP1, TARS1, TAT, TCOF1, TDO2, TF, TFR2, TICRR, TMPRSS6, TPX2, TRAP1, TRIP13, UBA2, UGT1A4, UGT2B10, UGT2B7, URB2, UROC1, VARS1, VTN
